microRNA set: Prrt3
Species: Mus musculus
Database: miEAA, miRTarBase mature

microRNAs (2):
- mmu-miR-9-5p
- mmu-miR-223-3p
